# resistance to chemicals: decreased (dimethyl sulfoxide)

Organism: Candida albicans SC5314
Source: Candida Genome Database phenotype annotations

Genes whose perturbation gives this phenotype (3):
- GEM1: null, homozygous diploid, classical genetics PMID:29326680
- TAF14 (TATA-binding protein-associated factor): null, homozygous diploid, classical genetics PMID:32320659
- SOH1 (Soh1p): null, homozygous diploid, classical genetics PMID:22496666

Parent terms: is a resistance to chemicals: decreased
